melanocortin receptor activity
Xenopus laevis, Gene Ontology annotations

Combining with melanocortin to initiate a change in cell activity.

Identifier: GO:0004977
Parent terms: is a G protein-coupled peptide receptor activity
Child terms with annotated genes: corticotropin receptor activity (1); beta-endorphin receptor activity (2); melanocyte-stimulating hormone receptor activity (1)
Aspect: molecular function
Evidence codes: IEA electronic annotation

Genes annotated directly: enables, IEA (8):
- mc1r.S (melanocortin 1 receptor S homeolog)
- mc2r.L (melanocortin 2 receptor L homeolog)
- mc3r.L (melanocortin 3 receptor L homeolog)
- mc3r.S (melanocortin 3 receptor S homeolog)
- mc4r.L (melanocortin 4 receptor L homeolog)
- mc4r.S (melanocortin 4 receptor S homeolog)
- mc5r.L (melanocortin 5 receptor L homeolog)
- mc5r.S (melanocortin 5 receptor S homeolog)

Further genes annotated to more specific terms (2):
- oprm1.L (opioid receptor, mu 1 L homeolog)
- oprm1.S (opioid receptor, mu 1 S homeolog)
